# ZFP14 (ZFP14 zinc finger protein)

Organism: Homo sapiens
Source: ChEA3 tissue library, liver
Content: genes co-expressed with the factor in samples of this tissue

Co-expressed genes (300):
ZSCAN30, PHC3, BRWD1, ZNF234, ZNF493, ZNF780B, CCDC125, ZNF445, ZNF264, ZNF429, ZNF844, AL023806.1, HTN1, ZNF440, SPEF2, INTU, CCDC122, SFT2D2, ZNF829, FRK, ZBTB37, ZNF91, PCDHA4, ZNF506, ZNF8,
FSIP2, AGO3, KIF6, TNRC6B, ASB18, GRAMD4P3, ZKSCAN3, ASTN2, ZNF562, VPS13B, NOPCHAP1, ZNF519, CARF, ZKSCAN1, ZNF37BP, GSG1, GABPB2, RP11-402K9.1, CCDC150, TMEM182, LCLAT1, ZNF585A, ZNF397, UBN2, ZNF793,
KPNA5, CYB5R5, KMT2C, MBTD1, AKAP9, SHISA9, ZNF736, ZNF568, CCDC144A, ADAMTSL3, SMAD2, ATF7IP, SHPRH, ZNF559, NEDD4, ZC3H11D, RC3H1, HELB, REXO1L1P, ZNF471, RP11-455G16.1, ZNF606, TCEANC2, ZNF708, POU5F2,
ZNF382, RP11-169L17.3, RP11-454F8.2, MIPOL1, ZNF329, RPS6KA5, ORC4, UNC80, KCNV1, SPDYE16, USF3, GALR1, LDHAL6CP, SENP7, MBD5, OLA1P3, OPHN1, NOS1, LINC02898, FGF13, ZNF480, FAM228B, ABI2, ATP9B, ARID2,
STK33, MTRFR, CCDC90B, ZNF253, POLR2J3, TBC1D8B, KIR3DX1, GADL1, TET2, GYG2P1, SLC35E3, KANSL1L, CLN5, ZNF26, RPAP2, ASB3, NIBAN3, MAST4, ADCY2, MDM4, TMEM212, MRTFB, ATXN3, ZNF233, LPP,
ZNF43, THUMPD1, RP11-111M22.2, N4BP2L2, CEP43, AC008072.1, ODF2L, RP11-47I22.4, MPV17L, ZNF347, ZNF652, MCF2L2, MAB21L3, ZNF776, EPPIN, RP11-749H20.3, HTN3, RP11-307A17.2, ZNF431, CYP4F8, TBCK, SPINK9, MED13, ZNF726, TCF23,
SLC9A4, ZNF33A, DDX50P1, USP33, CAPS2, RCOR3, NPAP1, MGAT4C, TBC1D32, CHD9, REV3L, SULT1B1, MLANA, NPFFR1, ZNF224, GPALPP1, ZNF417, OR7D2, RP11-9J18.1, FAM241A, PCBD2, SLC14A2, RP5-1000K24.2, CREBRF, ZNF566,
RNFT2, MED28, CCDC144BP, CHRM5, FER, KLHL33, SPDYE3, NEK4, BLTP1, CYB5R4, MAGI3, KIAA1328, RBM28, NHLRC2, CRPPA, LCOR, ZNF507, ANKRD36, PATJ, NCOA2, ZNF554, ZNF621, CFAP69, WDPCP, ZNF225,
METTL8, PLEKHA5, ZNF681, RP11-497H16.5, ST8SIA5, GK5, AP4S1, HNRNPA1P54, ZNF33B, BRAF, RNF38, XRCC2, PARP15, PPP5D1P, ZNF670-ZNF695, XPNPEP3, PNISR, ZNF660, ZNF260, BAZ2B, CSPG4P12, DNAH14, ZNF587, CCDC30, CCDC117,
XKR9, ZC3H6, ZNF814, SLC60A2, FAM227A, PUS7L, CYSLTR1, ZC3H8, RP11-124L9.2, INO80D, ZNF546, CCDC169, HLA-DQA1, SCAI, BPTF, ZNF527, ACBD7, ZNF280D, RP11-1264N5.1, TEX35, TMEM236, GUSBP3, DELEC1, ZNF585B, IZUMO2,
RP11-74M13.4, ARID4B, C4orf36, PCDHGA8, LRIG2, ZNF789, CTD-2554C21.2, DCDC1, ICE2, PHACTR4, LNPEP, USP8, ZNF587B, ZNF101, ZNF675, ZNF626, ZNF791, MSL2, KMT2A, ZNF418, RP11-153M7.3, RGMA, LATS1, SPDYE10, KAT6A,
FBXL4, CLASP2, PRDM7, ATAD2B, AP002962.1, ZNF780A, ASH1L, ZFP82, ZNF782, KIAA0825, RP11-124L9.1, AFG2A, KLF8, CDKL5, ZNF808, CTD-2245F17.3, MTO1, SETD2, CCDC66, MORC3, MAML3, DRC3, TYW5, BRWD3, KMT2E
